Organism: Homo sapiens
Source: ChEA3 tissue library, heart
Content: genes co-expressed with the factor in samples of this tissue

Co-expressed genes (300):
CEP43, NEMF, PIK3C3, FBXO22, SPICE1, GPALPP1, RSPRY1, SCYL3, CLHC1, CACUL1, DCAF10, USP8, NAA35, KMT5B, KIN, ZFP82, KRABD5, ODR4, ZKSCAN5, NEK1, ZC3H8, RBM26, UBXN7, BTBD7, MRPL42,
SNAPC3, TUT4, GPATCH2, ZNF527, ACTR8, HPS4, YIPF6, THUMPD1, MBD5, DZIP3, ZNF426, SMC6, ZFP14, SCAF11, GON4L, ARID4B, KLHL9, VPS54, FBXO11, GTF3C3, TTC3, ICE2, MSH3, CRNKL1, LMBR1,
ZNF224, CCNH, ALG9, TCEANC2, ZNF451, U2SURP, CAPN7, EEF1AKMT2, DNAJC18, MED17, LTO1, ZKSCAN3, ZNF250, BBIP1, ZNF285, ZNF234, CEP290, RUFY3, RUFY2, TUBGCP4, SH3YL1, SLC35D1, LRRC28, KRIT1, BLOC1S5,
ANGEL2, ELF2, CDKL3, NPHP3, PDS5B, ZNF326, ABI1, BBX, RPS6KC1, MAN1A2, USP48, TPP2, PPIL4, DMTF1, RSBN1, MAP3K2, METTL8, NCBP1, OFD1, CYP2R1, CEP44, PRPF39, MTPAP, RAPGEF6, SPATA7,
ZSCAN30, TAF2, EMSY, CSPP1, CWF19L2, DCLRE1C, MYNN, AASDH, EFHC1, VIRMA, VPS35, MAGI3, PRR3, PALS1, HNRNPLL, MAPK8, CENPC, GPBP1, SMAD2, HDIP1, MITD1, IREB2, TMED8, RNF170, SCFD1,
CCDC186, APPBP2, RIT1, SUZ12, MLH3, MTRFR, SESTD1, SRD5A1, NSD3, SRPK2, RSF1, CEP95, CCNT2, GIGYF2, CEP162, PIGM, ZNF197, S100PBP, ZNF207, GGNBP2, IVNS1ABP, ATAD2B, LTN1, YME1L1, FBXL2,
ARFGEF1, MPLKIP, TMEM39A, SEC23IP, ZNF480, MAGI1, RSPH3, CNOT7, ZNF432, ZFYVE16, PRPF40A, XPA, ZNF616, VEZT, REPS1, LARP1B, TLK1, PPWD1, ZNF791, CEP70, ZNF562, ABI2, RBM41, AKAP5, WDR5B,
PIBF1, IFT88, NHLRC3, TMEM192, ZNF776, ULK2, CEP57, TUBGCP5, ZNF7, ARMC8, RBAK, CRYZL1, RMP64, NAPB, ZNF594, PPIL3, SRBD1, ANKRD26, AP3B1, MED23, CSNK1G3, PLEKHA3, TRMT10B, MKLN1, BKGD,
PPP2R5E, MAP4K3, ZNF431, TBCCD1, ARFIP1, STK3, ZNF268, RBBP5, TBC1D5, SUPT20H, ZNF429, TFDP2, RELCH, CLN5, HACE1, ZNF606, SENP2, NIPBL, TMEM33, CDK19, ZNF780A, PTGR1, SEC24B, ZRANB3, SF3B1,
URI1, CNTRL, DOP1A, ZBTB8A, THOC1, ZNF548, MAP2K4, TRNT1, TPR, PWWP2A, ZBED11, ZMYM6, DDX52, ATG12, SLC30A6, CEP89, ATF7IP, ZNF721, CCDC174, SRFBP1, FMR1, PHC3, KBTBD7, FIP1L1, RP11-382A20.3,
UFL1, MIA3, BMPR1A, ZCCHC9, SOS1, ADAT2, TOPORS, RP11-437B10.1, CNTLN, UBN2, ZNF430, ACSBG1, ZNF570, CDKAL1, EXOSC3, LSM8, ANKRD17, CNOT6, OSBPL2, CYB5R5, KMT2E, CDC27, SNX2, KCTD3, CLINT1,
CCDC90B, RPGRIP1L, ZNF284, PTBP2, ZNF3, EXOC2, RAB33B, ZNF445, LATS1, ZNF621, GABPB1, ECD, IBTK, ZNF568, CHD6, GXYLT1, PPIG, CHD2, USP45, ZNF230, TCERG1, LIN52, RPAP3, TARBP1, OSBPL9

Transcription factor: ZNF226 (zinc finger protein 226)
